Curated Gene Ontology annotations of one organism
Evidence codes: ISS sequence or structural similarity

host cell cytoplasm (cellular component, GO:0030430)
- PA (Protein PA-X): located in, ISS

host cell nucleus (cellular component, GO:0042025)
- PA: located in, ISS

Organism: Influenza A virus (A/gull/Maryland/704/1977(H13N6))
